# Abnormal Aorta Morphology MP:0000272

Organism: Mus musculus
Source: Enrichr library MGI Mammalian Phenotype Level 4 2024
Set type: genes associated with a phenotype
Resource: http://www.informatics.jax.org/

Genes (34):
- Lepr (leptin receptor)
- Smad6 (SMAD family member 6)
- Fbn1 (fibrillin 1)
- Acvrl1 (activin A receptor, type II-like 1)
- Acta2 (actin alpha 2, smooth muscle, aorta)
- Klf15 (Kruppel-like transcription factor 15)
- Bmp5 (bone morphogenetic protein 5)
- Tmem100 (transmembrane protein 100)
- Mib1 (MIB E3 ubiquitin protein ligase 1)
- Poldip2 (polymerase (DNA-directed), delta interacting protein 2)
- Nox1 (NADPH oxidase 1)
- Kcnj8 (potassium inwardly-rectifying channel, subfamily J, member 8)
- S1pr1 (sphingosine-1-phosphate receptor 1)
- Egfr (epidermal growth factor receptor)
- Pitx2 (paired-like homeodomain transcription factor 2)
- Enpp1 (ectonucleotide pyrophosphatase/phosphodiesterase 1)
- Braf (B-Raf proto-oncogene, serine/threonine kinase)
- Ptk2 (PTK2 protein tyrosine kinase 2)
- Rgs5 (regulator of G-protein signaling 5)
- Fgf15 (fibroblast growth factor 15)
- Tab1 (TGF-beta activated kinase 1/MAP3K7 binding protein 1)
- Fbln5 (fibulin 5)
- Tgfb2 (transforming growth factor, beta 2)
- Lpin1 (lipin 1)
- Ripply3 (ripply transcriptional repressor 3)
- Efemp2 (epidermal growth factor-containing fibulin-like extracellular matrix protein 2)
- Thsd4 (thrombospondin, type I, domain containing 4)
- Atp7a (ATPase, copper transporting, alpha polypeptide)
- Edn1 (endothelin 1)
- Hectd1 (HECT domain E3 ubiquitin protein ligase 1)
- Foxe3 (forkhead box E3)
- Timp3 (tissue inhibitor of metalloproteinase 3)
- Ltbp4 (latent transforming growth factor beta binding protein 4)
- Col5a1 (collagen, type V, alpha 1)
